# small intestine adenocarcinoma

Organism: Homo sapiens
Source: Alliance of Genome Resources disease annotations
Evidence codes: IAGP association of genotype and phenotype; IMP mutant phenotype

A small intestine carcinoma that derives from epithelial cells of glandular origin.

Associated genes (3):
- GSTM1 (glutathione S-transferase mu 1): implicated, IAGP PMID:12940438
- MAP2K1 (mitogen-activated protein kinase kinase 1): implicated, IMP PMID:19014680
- MAP2K2 (mitogen-activated protein kinase kinase 2): implicated, IMP PMID:19014680

Identifier: DOID:4906
Synonyms: small intestinal adenocarcinoma
Parent terms: is a adenocarcinoma; is a small intestine carcinoma
